# CLOPROSTENOL

Organism: Homo sapiens
Source: Probes & Drugs

Targets (7):
- ABCC4 (ATP binding cassette subfamily C member 4 (PEL blood group)): cellular pActivity 5.72
- TBXA2R (thromboxane A2 receptor): biochemical pActivity 5.62
- AMPC: biochemical pActivity 6.25
- PTGER1 (prostaglandin E receptor 1): biochemical pActivity 6.12; cellular pActivity 6.3
- PTGER3 (prostaglandin E receptor 3): biochemical pActivity 5.3; cellular pActivity 6.2
- PTGFR (prostaglandin F receptor): biochemical pActivity 7.76; cellular pActivity 8.85
- PTGER2 (prostaglandin E receptor 2): cellular pActivity 5.43
